# Beta oxidation meta pathway

Organism: Rattus norvegicus
Source: Wikipathways, Enrichment Map gene sets

Genes (25):
- Acadm (acyl-CoA dehydrogenase medium chain)
- Acads (acyl-CoA dehydrogenase short chain)
- Acadvl (acyl-CoA dehydrogenase, very long chain)
- Acsl1 (acyl-CoA synthetase long-chain family member 1)
- Acsl3 (acyl-CoA synthetase long-chain family member 3)
- Acsl5 (acyl-CoA synthetase long-chain family member 5)
- Acsl6 (acyl-CoA synthetase long-chain family member 6)
- Acss2 (acyl-CoA synthetase short-chain family member 2)
- Chkb (choline kinase beta)
- Cpt1a (carnitine palmitoyltransferase 1A)
- Cpt1b (carnitine palmitoyltransferase 1B)
- Cpt2 (carnitine palmitoyltransferase 2)
- Crat (carnitine O-acetyltransferase)
- Dld (dihydrolipoamide dehydrogenase)
- Echs1 (enoyl-CoA hydratase, short chain 1)
- Gcdh (glutaryl-CoA dehydrogenase)
- Gpd2 (glycerol-3-phosphate dehydrogenase 2)
- Hadh (hydroxyacyl-CoA dehydrogenase)
- Hadha (hydroxyacyl-CoA dehydrogenase trifunctional multienzyme complex subunit alpha)
- Hadhb (hydroxyacyl-CoA dehydrogenase trifunctional multienzyme complex subunit beta)
- Lipe (lipase E, hormone sensitive type)
- Lipf (lipase F, gastric type)
- Lpl (lipoprotein lipase)
- Pnpla2 (patatin like domain 2, triacylglycerol lipase)
- Tpi1 (triosephosphate isomerase 1)

Identifier: WP372
